# Paramyxoviridae Infections

Organism: Mus musculus
Source: Rat Genome Database disease ontology annotations
Evidence codes: IEP expression pattern; ISO sequence orthology

Infections with viruses of the family PARAMYXOVIRIDAE. This includes MORBILLIVIRUS INFECTIONS; RESPIROVIRUS INFECTIONS; PNEUMOVIRUS INFECTIONS; HENIPAVIRUS INFECTIONS; AVULAVIRUS INFECTIONS; and RUBULAVIRUS INFECTIONS.

Genes annotated directly (3):
- Ccl5 (C-C motif chemokine ligand 5): ISO PMID:20182399
- Cx3cl1 (C-X3-C motif chemokine ligand 1): IEP PMID:20053825
- Cxcl9 (C-X-C motif chemokine ligand 9): ISO PMID:20182399

Further genes annotated to more specific terms (74):
- Ace (angiotensin I converting enzyme)
- Ace2 (angiotensin converting enzyme 2)
- Aicda (activation-induced cytidine deaminase)
- B2m (beta-2 microglobulin)
- Ccl1 (C-C motif chemokine ligand 1)
- Ccl11 (C-C motif chemokine ligand 11)
- Ccl17 (C-C motif chemokine ligand 17)
- Ccl28 (C-C motif chemokine ligand 28)
- Ccr5 (C-C motif chemokine receptor 5)
- Cd1d1 (CD1d1 antigen)
- Cd274 (CD274 antigen)
- Cd28 (CD28 antigen)
- Cd46 (CD46 antigen, complement regulatory protein)
- Cftr (CF transmembrane conductance regulator)
- Cx3cr1 (C-X3-C motif chemokine receptor 1)
- Cxcl1 (C-X-C motif chemokine ligand 1)
- Cxcl10 (C-X-C motif chemokine ligand 10)
- Cxcl15 (C-X-C motif chemokine ligand 15)
- Cxcr3 (C-X-C motif chemokine receptor 3)
- Dnase1 (deoxyribonuclease I)
- Gc (vitamin D binding protein)
- H2-M3 (histocompatibility 2, M region locus 3)
- Icam1 (intercellular adhesion molecule 1)
- Ifng (interferon gamma)
- Il10 (interleukin 10)
- Il13 (interleukin 13)
- Il17a (interleukin 17A)
- Il18 (interleukin 18)
- Il1rl1 (interleukin 1 receptor-like 1)
- Il21 (interleukin 21)
- Il21r (interleukin 21 receptor)
- Il27 (interleukin 27)
- Il2ra (interleukin 2 receptor, alpha chain)
- Il33 (interleukin 33)
- Il5 (interleukin 5)
- Il5ra (interleukin 5 receptor, alpha)
- Il6 (interleukin 6)
- Il9 (interleukin 9)
- Irf1 (interferon regulatory factor 1)
- Marco (macrophage receptor with collagenous structure)
- Mavs (mitochondrial antiviral signaling protein)
- Mir21a (microRNA 21a)
- Mmp2 (matrix metallopeptidase 2)
- Mmp9 (matrix metallopeptidase 9)
- Muc1 (mucin 1, transmembrane)
- Muc5ac (mucin 5, subtypes A and C, tracheobronchial/gastric)
- Mx1 (MX dynamin-like GTPase 1)
- Ngf (nerve growth factor)
- Ngfr (nerve growth factor receptor (TNFR superfamily, member 16))
- Nos2 (nitric oxide synthase 2, inducible)
- Pdcd1 (programmed cell death 1)
- Pde12 (phosphodiesterase 12)
- Ppia (peptidylprolyl isomerase A)
- Ripk3 (receptor-interacting serine-threonine kinase 3)
- Rsad2 (radical S-adenosyl methionine domain containing 2)
- Sarm1 (sterile alpha and HEAT/Armadillo motif containing 1)
- Scgb1a1 (secretoglobin, family 1A, member 1)
- Sftpa1 (surfactant associated protein A1)
- Sftpb (surfactant associated protein B)
- Sftpc (surfactant associated protein C)
- Sftpd (surfactant associated protein D)
- Tac1 (tachykinin 1)
- Tacr1 (tachykinin receptor 1)
- Ticam1 (TIR domain containing adaptor molecule 1)
- Tlr2 (toll-like receptor 2)
- Tlr3 (toll-like receptor 3)
- Tlr4 (toll-like receptor 4)
- Tlr6 (toll-like receptor 6)
- Tlr7 (toll-like receptor 7)
- Tlr8 (toll-like receptor 8)
- Tnf (tumor necrosis factor)
- Trem2 (triggering receptor expressed on myeloid cells 2)
- Tslp (thymic stromal lymphopoietin)
- Tyrobp (TYRO protein tyrosine kinase binding protein)

Identifier: DOID:9007244
Synonyms: Parainfluenza; Parainfluenza Virus Infection; Parainfluenza Virus Infections; Paramyxoviridae Infection
Parent terms: is a Mononegavirales Infections
Child terms with annotated genes: Morbillivirus Infections (6); Pneumovirinae infections (68); Respirovirus Infections (4)
